Gene list: Adult failure to thrive
Species: Homo sapiens
Database: Enrichr library PheWeb 2019
Set type: genes mapped to variants associated with a trait
Resource: http://pheweb.sph.umich.edu/

Genes (21):
- LRRTM4 (leucine rich repeat transmembrane neuronal 4)
- KIF20B (kinesin family member 20B)
- PTK7 (protein tyrosine kinase 7 (inactive))
- ADAMTS12 (ADAM metallopeptidase with thrombospondin type 1 motif 12)
- NFIA (nuclear factor I A)
- SLC24A2 (solute carrier family 24 member 2)
- PIWIL1 (piwi like RNA-mediated gene silencing 1)
- TRHDE (thyrotropin releasing hormone degrading enzyme)
- TENM3 (teneurin transmembrane protein 3)
- H2BC11 (H2B clustered histone 11)
- SLC30A8 (solute carrier family 30 member 8)
- CNTN5 (contactin 5)
- ATXN7L3B (ataxin 7 like 3B)
- CDH20 (cadherin 20)
- GSK3B (glycogen synthase kinase 3 beta)
- SEC23A (SEC23 homolog A, COPII component)
- OAF (out at first homolog)
- GNA15 (G protein subunit alpha 15)
- TMEM38B (transmembrane protein 38B)
- KSR2 (kinase suppressor of ras 2)
- DECR1 (2,4-dienoyl-CoA reductase 1)
